# RP11-804A23.2

Organism: Homo sapiens
Source: miEAA, NPInter mature

microRNAs (2):
hsa-miR-670-5p, hsa-miR-371a-3p
